microRNA set: NCAM2
Species: Homo sapiens
Database: miEAA, NPInter mature

microRNAs (26):
- hsa-miR-1-3p
- hsa-miR-10a-3p
- hsa-miR-154-3p
- hsa-miR-190a-5p
- hsa-miR-190b-5p
- hsa-miR-196a-3p
- hsa-miR-199a-3p
- hsa-miR-199b-3p
- hsa-miR-203a-3p
- hsa-miR-2052
- hsa-miR-206
- hsa-miR-25-3p
- hsa-miR-302c-3p
- hsa-miR-3065-3p
- hsa-miR-3120-3p
- hsa-miR-3129-5p
- hsa-miR-3145-3p
- hsa-miR-4282
- hsa-miR-487a-3p
- hsa-miR-495-3p
- hsa-miR-496
- hsa-miR-545-3p
- hsa-miR-613
- hsa-miR-7-1-3p
- hsa-miR-7-2-3p
- hsa-miR-940
